# Fosl2 (fos-like antigen 2)

Organism: Mus musculus
Source: ChIP-Atlas target genes
Method: ChIP-seq peaks within 1 kb of the transcription start site, averaged over public experiments; at most 1,000 genes are listed

Genes ranked by mean peak score (1000):
Sun1 Emp3 Stk40 Dhrs9 S100a3 Slc17a8 Spag9 Wdfy2 Trib1 Rtn4 Ticam1 Mideas Emp1 Dynlt1b Rbm25 Nt5dc3 Lmna Srxn1 Vim Slc25a45 Creb5 BC049762 Enthd1 Tnfaip3 Sspn
Eif4e Pcgf5 Usp38 Fosl2 Plec Fbxo4 Nme1 Ddit3 Ndufa5 Asb15 Ubd H1f8 Tbce Asl Kbtbd7 Tet3 Pvr Abcb8 Flvcr2 Rmc1 Ist1 Zkscan1 Mpp4 Sh3bp4 Myl12a
Bbs12 Or10aa1 Brd2 Dclk1 Micall1 Mknk2 Ppp2ca Mast2 Snx27 Wasf2 Socs5 Cfap126 Ubxn4 Gm4861 Rhoq Blcap Tbata Sap30bp Recql5 Dynlt2a2 Dynlt2a3 Uckl1 Cacul1 Cdt1 Zfp869
Adgrg1 Zfp948 Zfp91 Lpxn Med15 Nr1d1 Gm10509 Chmp4b Gtf2a1 Ankmy1 Bbs5 Tubb6 Capg Tcte3 Ermardl2 Stmp1 Lrp8 Camta1 Atosb Tpm2 Arhgap18 Isy1 Ifi203 Ipo5 Pip5kl1
Serpinb8 Paip2b Txnip Cetn4 Ermardl1 Glrx Ppp1r15b Wdr36 Ifi204 Ippk Ypel4 Vdr Ermard Iqcn Ppp1r11 Opa3 Smim3 Lamc1 Agpat4 Slc39a1 Smim14 Zswim1 Fam110a Mapre2 Klhl9
Asmt Tagln2 Jmjd1c Klhl21 Zfp248 Lrrc8b Tomm20 Slc35e4 Nars1 Pithd1 Prnp Prn Gbp3 Myl6b Dynlt1f Dynlt1c Prr5l Slfn2 Ttc39a Ptp4a1 Tnpo1 Ezr Tuba1c Ifrd1 Tnfaip6
N4bp1 Ctnnal1 Lsp1 Tmem65 Dpy19l4 Chek1 Map7d1 Mical1 Shisa5 Tmem43 Chchd4 Fblim1 Sprr1a H3f3b Bach1 Rapgef3 Nfkbie Rab39b Tgfbr2 Atg5 Lrp1 Hps6 Hmgn1 Fcrlb Upp1
Srebf1 Osgin1 Fam107b Bltp3b Oasl1 Rps29 Cav2 Sult2b1 Pla2g2e Cela1 Ifi211 Dennd1b Anxa2 Rrp9 Parp3 Clu Ubald1 Rin1 Gpat3 Shc3 Ubb Paxx Klra2 Cmpk1 Klf4
Ubald2 Dipk1a Capns1 Il1r1 Zeb2 Zfp983 Midn Adamtsl4 Aox1 Pccb Cxcl10 Ptpn23 Apol7a Gigyf2 Mdc1 Tpbg Sgms1 Epb41l1 Otos Zbtb21 Sertad2 Acadvl Eif3j2 Eif3j1 S100a10
Ankrd55 Got2 Bpifc Ap2a2 Ctla2b Shld2 Pou2af1 Glud1 Pbdc1 Xpo7 Zfp790 B230219D22Rik Cd63 Cytip Synj2 Coq8b Maff Kcnn4 Ptpre Hmga1b Hmga1 Clcn3 Hspa4l Cnih4 Clcf1
Utp25 Zfp219 Tnrc6b Polr2a Dph5 Lhx6 Isg20 Sfr1 Gstp1 Tmco4 Naa80 Klf10 Csrnp1 Ncapg2 Elf1 Gsto1 Slc49a4 Afmid Tank Herpud1 Plekhn1 Tcf12 Ktn1 Mndal Hic1
Slc12a4 Map9 Plek Ksr1 Sbno2 Slc39a13 Srsf2 Mfsd11 Cd1d1 Sos2 Zswim7 Ttc19 Matcap1 Ssc5d Mrm1 Rab3gap2 Rhoj Slc9a9 Rc3h1 Sgsm2 Jak2 Runx1 Septin7 Ccdc50 Fxyd5
Slamf7 Prss22 H4c3 Actn4 Fcgr4 Ccr9 Ly6a Gtpbp8 Hrh1 Cgref1 Sfxn3 H2aj Smpdl3b Pik3ca Snai3 Ric8b Zswim4 Akt3 Tyw1 Sbds Nacc2 Mtmr4 Pcmtd1 Zfp287 Cd14
Dhx16 Atp6v0d2 Rsrp1 Qtman Babam2 Cnksr3 Dnajc5b Zbtb2 Slc60a2b Pde2a Cln3 Apobr Glg1 Arl6ip5 Ifit3b Ahcyl2 Il6 Tnk2 Stx11 Krt86 Amz2 Lgals3 Zkscan6 Hdac7 Bin2
Ssh2 Evi2a Evi2 Ahi1 Hscb Chek2 Dixdc1 Rangap1 Adcy7 Chit1 Brd4 D16Ertd472e Pate1 Xylt1 1110002E22Rik Pold3 Snf8 Ercc1 Zfp945 Ccr1 Elmod2 Sertad1 Mafg Ugt1a6b Pafah1b2
Rcc1 Krtap9-21 Gabarapl1 Dnajb6 Rel Tnfrsf1b Med28 Psmd11 Qars1 Ddx3x Eps8 Pla2g5 F3 Mpp7 Atp5mc1 Cyfip1 Synpo Arhgef10l Atosa Kat2b Lin54 Gm14137 Il6ra Wdr13 Rps19
Chac1 Kcnab3 Krtap1-5 Smarca2 Pop5 Pilrb1 Rbks Mrgprf Helt Glt8d2 Braf Gjc2 Asap1 Eya2 Pdcd7 Lgals7 Spaca9 Ptprn Vash2 Ocel1 9930111J21Rik2 Tlcd3b Phldb1 Cd1d2 C3ar1
Aftph Cfap46 Scn1b Crem Abtb3 Ascc3 Rassf8 St7 Efemp2 Nudt9 Gadd45b Cwf19l2 Septin9 Unk Plekha5 Arl14ep Mcl1 Palld Ing3 Snapc2 Eif5 Tspan4 Psmc3 Fzr1 Atp8b4
Azin1 Tnfrsf12a Rnasel Rcan1 Rhog Rela Gbp2 Creb3l2 Heca Milr1 Ufl1 Gba1 BC029722 Lilrb4b Katnal1 Ak8 Ap1g1 Arhgap19 Xpot Pomp Celf2 Cyth1 Olr1 Nlrp3 Itgb7
Lilrb4a Pkp3 Atp5mj Dnmt1 Klf9 Mpp3 Frat2 Ms4a7 Slc17a5 Krtap4-25 Slc16a7 Edrf1 Cdk4 Kctd11 Zfp677 Arfgef3 Lpp Tbcel Bcl2a1b Metap1 Cbl H4c17 Hoxc10 Ddi2 Gpr3
H4c14 Zfp511 Tubgcp2 Dnajc12 Lgals8 Noct Unkl Prdx1 Daam1 Tap2 Tjp2 Aig1 Srr Smg6 Pdcd6ip Lctl Sertad4 Lpin3 Smg5 Atp8b2 Prkag3 Dbt Stx3 Rab34 Dcaf1
Pdap1 Gramd1b Bud31 Apol9a Sqstm1 Gzmb Tbkbp1 Xaf1 Srebf2 Cmah Ugt1a6a Ndufb6 Tlcd1 Irag2 Vps4b Shc1 P2rx6 Lrrc74b Fdxacb1 Cfap68 Ypel5 F11r Tnfsf14 Ecm1 Pex5
Ccr4 Zyx 9930111J21Rik1 Cxcr6 Krt8 Itga5 D930020B18Rik Sgms2 Rabgef1 Coa3 Zfp775 Lpar2 Tnfrsf8 Slc25a21 Lims1 Rufy1 Myo18a Ucp2 Aebp2 Tmem198b Clspn Mapkbp1 Erap1 Plaur Cds2
Slmap Dclk2 Mrpl4 Phf19 Spx Psmb2 Ccdc63 Cirbp Kctd20 Tmigd1 Sh2b3 Jakmip1 Tnfsf13b Aloxe3 Satb1 Dtnb Ctnnbip1 Wdr45 Slc29a1 Cops8 Bcl2a1d Clec12a Rassf1 Rara Ctnna1
Dhcr7 Srpk2 Irf5 Arih2 Ahnak2 Ptpn12 Gpx1 Slc38a1 Opn3 Vwa5a Shc4 Nr2c2ap Gpr35 Tgif1 Ugt1a10 Riok2 Ankrd40 H4f16 Scarb1 Wnt5b Zwint Nuak1 Sdcbp Asxl1 Fcrl1
H4c18 Denr Ypel3 Trim2 Cd300lb Cd5 Lmbrd1 Sesn2 Ms4a20 Mt2 2610008E11Rik Rpl37rt Sec23ip Lrif1 Snrpc Herpud2 Rexo2 Ahcy Ccdc107 Apol9b Tnfrsf9 Il1rn Lactb2 Lysmd3 Dapk3
Dock10 Fgd4 Nek8 Tigit Mcub Stard3nl Lect2 Zfp954 Arih1 Ca13 Umps Thg1l Lrrn4cl Lin37 Atp6v0e Rras Tiprl Smim7 Slc38a2 Slc45a4 Echdc3 Orai1 Bcl2a1a Acaca Dab2ip
Atp5f1d Slc9a5 Fhod1 Tmie Als2cl Ets1 Iscu Eif5a Sipa1l1 Itga4 Lif Eif2ak4 Mfsd12 Cwh43 Uba7 Irs2 Ankrd50 Cdip1 Ifi205 Uba3 Usp45 Clec4a1 Usp36 Micall2 Ifit3
Il18rap Retsat Elmod3 Lair1 Pdzd9 Il18 Bco2 Tcea1 Zfp85 Slc45a3 Fpgt Timm13 Plagl1 Mthfsd Acot7 Tnfsf10 Akr1b8 Ncs1 Gm829 Nfkbia Atf4 Vegfd Mtmr11 Gjb4 Sgk1
Rlbp1 Pex39 Iftap Klhdc2 Camk2d Nf2 Trpv3 Ptgs2 Pnpla8 Rpl22 Klrc2 Clec2h Chst2 Proser3 Hspb6 Galnt11 Tinf2 Neurl3 Nap1l4 Spata6 Scaf1 Klrc3 Fosl1 Slc26a2 Gadd45a
Yju2 Fut7 Fastkd1 Adamts13 Spata13 Slc25a24 Havcr2 Trmt2a Ranbp1 Cyld Pdcl3 Flot1 Mrtfa Fam111a Ppan Cd151 Ralgds Zfp386 Il24 Tmem33 Tfe3 Ip6k2 Ilf3 Zfp516 Dtx4
Trim69 Cadm4 Zfp771 Phf11b Hipk1 Ap4e1 Gtf3c6 Stac3 Il23a Myl6 Pnrc1 Atf6 Yars1 S100pbp Zfp64 Slc38a7 Exd1 Chp1 Trim12a Mmp10 Nmnat3 H4c4 Clec4a2 Reep5 Tfg
Dynlt4 Galr1 Abhd2 Erbb3 Scimp Plat F8a Etnk2 Them6 Cish Zbtb32 Cmas Sars2 Mrps12 Gne Ccm2 Zbp1 Ctla2a Ehd1 Trex1 Fmn1 Sdhc Rab27b Mpz Phospho1
Cycs Mctp1 Rnf44 Rassf7 Zfp667 Ccl2 Cab39 Dusp1 Lag3 Laptm4a Snx12 Rnf39 Ppp1r15a Plekha4 Eno3 Tm9sf3 Gbp7 Hsd3b7 Rad54l2 Naa35 Zfp367 Capn2 Ms4a4b Cic Fas
Sdf2l1 Srp19 Snx9 Birc3 Furin Exoc5 Calm2 Ap5m1 Calm3 C2cd5 Selenow Tex264 Spty2d1 Dusp3 Sema4d Dvl2 Rffl Satb2 Tmem125 Krtap2-4 Serpinb9 Saxo2 Efl1 S100a4 Fam81a
Cenpu Zscan21 Nfkb2 Otogl Chmp6 Zfp809 Smtn Xrcc6 Desi1 Hikeshi Zfp821 Ccl3 Entpd5 Thbs1 Rnf122 Plin4 Oas3 Arhgap11a Nme3 Mrps34 Eme2 6430548M08Rik Ptpn22 Zfp708 Cdkn2d
Pcnx4 Stard10 Speer1h Lipt2 Stxbp6 Zfp493 Emc7 Il12rb1 Csf2ra Sugct Dusp6 Tes Sox9 Parp2 Asb13 Dmpk Cplx2 Gucy2g Arrdc2 Tead1 Ptk2 Col8a1 Rufy4 Pld3 Neu1
Bag3 2310022A10Rik Tbc1d15 Gm11541 Col6a1 Tiam1 Dnmt3l H2bc21 H2ac20 N4bp3 Atf3 Rasal1 Mutyh Psap Spata31g1 Gcnt2 Zc3hav1 Eef1a1 Dcaf12 Fpr1 Tor4a Gabarapl2 Vasp Tmem117 Etv3l
Fads3 Atg2a Ferry3 Ppp1r16b Slc30a5 Rad18 Krt80 Rgs8 Slc1a7 Osbpl8 Atp6v1h Pacsin2 Btbd19 Psmd1 Pcyt1a Cysltr1 Rab43 Nt5c2 Tmcc3 Cd109 Stx4a Arhgdib Picalm Tars3 Mxd1
Gramd4 Ugt1a7c Il23r Keap1 Mmp19 Irgm1 Slc15a3 Irf4 Hspb7 Abl2 Klk1b11 Lrrc10b Sema6b Serpinb9f Bfsp2 Lancl2 Csnk1g3 Spsb3 Nubp2 Lypla2 Hspa8 Kat6b Camk2a Manbal Fbxo6
